# Pancreas - Alpha cells (cell type enriched in tissue)

Organism: Homo sapiens
Source: Human Protein Atlas

Genes (200):
SERTM1, DPP6, PLPPR5, UPB1, MYT1, CACNG4, GRIA2, SLC35F4, CHD5, LMO1, SNAP25, SLC29A4, TAGLN3, LHFPL4, SPOCK3, UNC80, CAMK2B, SYT7, GRM4, ABCC8, KCNB2, UCHL1, SYT4, SYP, CHRNB2,
TUNAR, SST, SPTBN4, CRYBA2, BTBD17, PTGDR2, KCNH6, NKX2-2, FSTL5, REEP2, TMEM132D, SSTR3, PPP2R2C, CERKL, CELF3, SCG2, SMIM24, SCG5, SH3GL2, PLPPR1, MARCHF4, ST18, PTPRN, FAM135B, FRMPD3,
SNAP91, SEZ6L, SCRT2, TTR, WNK4, JSRP1, CELSR3, TCEAL5, TMPRSS6, CNTNAP5, KCNK16, C21orf58, RNF224, SVOP, IRX2, DNAI1, PCSK2, CHGA, CYSRT1, CHGB, ATCAY, CALY, KIF19, WNT4, SPTSSB,
SYT5, XKR7, SYT13, NOL4, TMEM63C, STX1A, FYB2, POPDC3, NSG2, SMIM48, CPNE4, LINGO2, SLC6A4, INSM1, SERPINA10, RADX, CACNA1A, GDAP1L1, RIMS2, CDH10, FRRS1L, SNTG1, TMEM179, SLC4A10, PCSK1N,
C22orf42, IQSEC3, RFX6, SLC12A5, PAPPA2, SMIM32, DUSP26, TMEM145, UNC13A, TLCD3B, KNDC1, RIMBP2, MAP3K15, MAP7D2, APOH, KCNH2, CACNA1B, SHISA7, GNG4, UCN3, BAIAP3, MAP6, SLC7A14, CERS1, CDK5R2,
CRH, LGI3, NECAB2, ARX, SCRT1, KCNA5, RTBDN, CFC1, MRLN, VWDE, GPR119, CNGA3, KCNMB2, KCNJ6, HEPACAM2, MAST1, ZFR2, CACNA2D2, PRKCG, PPP1R14C, AVPR1B, BRS3, CNIH2, SCG3, GLB1L3,
GPR142, GCG, RIIAD1, ISL1, FBXL16, SEZ6L2, PSD, NEUROD1, NMNAT2, SCGB2A1, RUNDC3A, TRIM46, GNAO1, AKAIN1, SEPTIN3, DSCAM, RAB3B, KCNIP1, ACTL6B, VWA5B2, STMN2, SLC30A8, CCDC92B, ELAVL4, SYT14,
SYNGR4, OTOGL, INA, MLIP, CPLX2, PAX6, GCK, KCNC1, IRX1, NR0B1, SEZ6, GRIA3, HAP1, STXBP5L, DDX25, TMEM196, SLC22A17, C1QL1, GALNT8, PHF21B, UBE2QL1, RGS7, FMN2, FEV, IGFBPL1
